# Familial Cutaneous Collagenoma

Organism: Homo sapiens
Source: Rat Genome Database disease ontology annotations
Evidence codes: IAGP association of genotype and phenotype

Genes annotated directly (1):
- LEMD3 (LEM domain containing 3): IAGP PMID:17223882

Identifier: DOID:9006066
Parent terms: is a collagen disease; is a Skin Neoplasms; is a Hereditary Neoplastic Syndromes
